Narrow greater sciatic notch
Homo sapiens, Human Phenotype Ontology gene annotations

A narrowing of the sacrosciatic notch, i.e., the deep indentation in the posterior border of the hip bone at the point of union of the ilium and ischium.

Identifier: HP:0003375
Synonyms: Narrow greater sacrosciatic notches; Narrow sacroiliac notch; Narrow sacrosciatic notch; Narrow sciatic notches; Narrowed greater sciatic notch; Narrowed sacrosciatic notch
Parent terms: is a Abnormal greater sciatic notch morphology

Genes with this phenotype in their diseases (21):
- CFAP410 (cilia and flagella associated protein 410): axial spondylometaphyseal dysplasia (OMIM:602271)
- INTU (inturned planar cell polarity protein): short-rib thoracic dysplasia 20 with polydactyly (OMIM:617925)
- DDRGK1 (DDRGK domain containing 1): spondyloepimetaphyseal dysplasia, Shohat type (OMIM:602557)
- BNIP1 (BCL2 interacting protein 1): spondyloepiphyseal dysplasia, Holling type (OMIM:621345, 2/2)
- CEP120 (centrosomal protein 120): short-rib thoracic dysplasia 13 with or without polydactyly (OMIM:616300, 1/2)
- TRPV4 (transient receptor potential cation channel subfamily V member 4): spondylometaphyseal dysplasia, Kozlowski type (OMIM:184252, 4/6); metatropic dysplasia (OMIM:156530, 2/2)
- FGFR3 (fibroblast growth factor receptor 3): achondroplasia (OMIM:100800, 1/1); Achondroplasia (ORPHA:15, occasional)
- GPC3 (glypican 3): Simpson-Golabi-Behmel syndrome type 1 (OMIM:312870)
- SBDS (SBDS ribosome maturation factor): Shwachman-Diamond syndrome 1 (OMIM:260400)
- GSC (goosecoid homeobox): short stature-auditory canal atresia-mandibular hypoplasia-skeletal anomalies syndrome (OMIM:602471, 4/4)
- PCYT1A (phosphate cytidylyltransferase 1A, choline): Spondylometaphyseal dysplasia-cone-rod dystrophy syndrome (ORPHA:85167, frequent); spondylometaphyseal dysplasia-cone-rod dystrophy syndrome (OMIM:608940)
- DYM (dymeclin): Dyggve-Melchior-Clausen disease (OMIM:223800)
- COL11A1 (collagen type XI alpha 1 chain): fibrochondrogenesis 1 (OMIM:228520)
- DNAJC21 (DnaJ heat shock protein family (Hsp40) member C21): Shwachman-Diamond syndrome 1 (OMIM:260400)
- GPX4 (glutathione peroxidase 4): spondylometaphyseal dysplasia, Sedaghatian type (OMIM:250220)
- GUSB (glucuronidase beta): mucopolysaccharidosis type 7 (OMIM:253220)
- SRP54 (signal recognition particle 54): Shwachman-Diamond syndrome 1 (OMIM:260400)
- ALG9 (ALG9 alpha-1,2-mannosyltransferase): ALG9-CDG (ORPHA:79328, occasional); Gillessen-Kaesbach-Nishimura syndrome (OMIM:263210, 8/8)
- COL2A1 (collagen type II alpha 1 chain): spondyloepimetaphyseal dysplasia, Strudwick type (OMIM:184250); Spondylometaphyseal dysplasia, Schmidt type (ORPHA:93316, frequent)
- EXTL3 (exostosin like glycosyltransferase 3): Skeletal dysplasia-T-cell immunodeficiency-developmental delay syndrome (ORPHA:508533, frequent); immunoskeletal dysplasia with neurodevelopmental abnormalities (OMIM:617425)
- MATN3 (matrilin 3): spondyloepimetaphyseal dysplasia, matrilin-3 type (OMIM:608728)
